multiple myeloma
Homo sapiens, Alliance of Genome Resources disease annotations

A myeloid neoplasm that is located in the plasma cells in bone marrow.

Identifier: DOID:9538
Synonyms: Kahler disease; multiple myelomas; myeloma; myelomatosis; plasma cell myeloma; plasma cell myelomas
Parent terms: is a lymphoproliferative syndrome; is a myeloid neoplasm; is a vascular hemostatic disease; is a plasma cell neoplasm; is a Paraproteinemias
Child terms with annotated genes: plasma cell leukemia (2)
Evidence codes: IAGP association of genotype and phenotype; IDA direct assay; IEA electronic annotation; IEP expression pattern; IMP mutant phenotype

Associated genes (93):
- ABCG2 (ATP binding cassette subfamily G member 2 (JR blood group)): implicated, IMP PMID:26314844 | marker, IEP PMID:16917002
- ACE (angiotensin I converting enzyme): implicated, IDA PMID:22345095
- ALB (albumin): marker, IEP PMID:17096887
- APOE (apolipoprotein E): implicated, IDA PMID:22348216
- B2M (beta-2-microglobulin): marker, IEP PMID:32856850
- BCL2L10 (BCL2 like 10): implicated, IDA PMID:27455953 | marker, IEP PMID:27455953
- CBL (Cbl proto-oncogene): marker, IEP PMID:23948411
- CBX7 (chromobox 7): implicated, IAGP PMID:23955597
- CCN1 (cellular communication network factor 1): marker, IEP PMID:25061178; IEP PMID:28035364
- CCND1 (cyclin D1): implicated, IAGP PMID:23502783; IAGP | marker, IEP PMID:15755896
- CCND2 (cyclin D2): marker, IEP PMID:15755896
- CCND3 (cyclin D3): marker, IEP PMID:15755896
- CD40 (CD40 molecule): implicated, IMP PMID:10866315
- CD40LG (CD40 ligand): marker, IEP PMID:27243341 | implicated, IDA PMID:22403003
- CD46 (CD46 molecule): marker, IEP PMID:16728275
- CD86 (CD86 molecule): marker, IEP PMID:22705596
- CDKN2A (cyclin dependent kinase inhibitor 2A): implicated, IDA PMID:12681979
- CFHR1 (complement factor H related 1): implicated, IDA PMID:22348216
- CHI3L1 (chitinase 3 like 1): marker, IEP PMID:16930142
- CTLA4 (cytotoxic T-lymphocyte associated protein 4): implicated, IAGP PMID:11167807
- CYP1A1 (cytochrome P450 family 1 subfamily A member 1): implicated, IAGP PMID:18285692
- CYP2C19 (cytochrome P450 family 2 subfamily C member 19): implicated, IAGP PMID:17666363
- DIS3 (DIS3 exosome endoribonuclease and 3'-5' exoribonuclease): implicated via orthology, IEA based on DIS3 (Sce), Dis3 (Dme)
- DSG2 (desmoglein 2): marker, IEP PMID:34245117
- ENG (endoglin): marker, IEP PMID:23576184
- EPHX1 (epoxide hydrolase 1): implicated, IAGP PMID:16949155
- ERCC1 (ERCC excision repair 1, endonuclease non-catalytic subunit): implicated, IAGP PMID:21435719
- ERCC2 (ERCC excision repair 2, TFIIH core complex helicase subunit): implicated, IAGP PMID:17131345; IAGP PMID:22183071
- EXOSC2 (exosome component 2): implicated via orthology, IEA based on RRP4 (Sce)
- FASLG (Fas ligand): marker, IEP PMID:16321857
- FCGR2A (Fc gamma receptor IIa): implicated, IAGP PMID:17315188; IAGP PMID:25850245
- FGG (fibrinogen gamma chain): implicated, IDA PMID:22348216
- FLT3LG (fms related receptor tyrosine kinase 3 ligand): marker, IEP PMID:26521986
- FTO (FTO alpha-ketoglutarate dependent dioxygenase): marker, IEP PMID:34274946
- GPX1 (glutathione peroxidase 1): implicated, IDA PMID:8599825
- GPX3 (glutathione peroxidase 3): implicated, IDA PMID:23699600
- GSTM1 (glutathione S-transferase mu 1): implicated via orthology, IEA based on Gstm1 (Rno) | implicated, IAGP PMID:17653713
- GSTP1 (glutathione S-transferase pi 1): implicated, IAGP PMID:17512053 | marker, IEP PMID:23953887
- GSTT1 (glutathione S-transferase theta 1): implicated, IAGP PMID:15136237
- H19 (H19 imprinted maternally expressed transcript): marker, IEP PMID:29470951
- HFE (homeostatic iron regulator): implicated, IAGP PMID:10383894
- HK1 (hexokinase 1): implicated, IMP PMID:19996089
- ICAM1 (intercellular adhesion molecule 1): implicated, IMP PMID:7834632 | marker, IEP PMID:7686390
- IGF2R (insulin like growth factor 2 receptor): marker, IEP PMID:29940770
- IL10 (interleukin 10): implicated, IAGP PMID:11307152 | marker, IEP PMID:11022130
- IL1A (interleukin 1 alpha): implicated, IAGP PMID:25469832; IAGP PMID:17926179
- IL1B (interleukin 1 beta): implicated, IAGP PMID:17926179
- IL1RN (interleukin 1 receptor antagonist): implicated, IAGP PMID:17926179
- IL4R (interleukin 4 receptor): implicated, IAGP PMID:17315188
- IRF4 (interferon regulatory factor 4): marker, IEP PMID:21707574; IEP PMID:17690696 | implicated, IAGP PMID:10557056
- IRF8 (interferon regulatory factor 8): implicated, IDA PMID:23114132
- KRAS (KRas proto-oncogene, GTPase): implicated, IAGP PMID:16321859
- LIG4 (DNA ligase 4): implicated, IAGP PMID:12471202; IAGP
- MAF (MAF bZIP transcription factor): implicated via orthology, IEA based on Maf (Mmu)
- MEFV (MEFV innate immunity regulator, pyrin): implicated, IAGP PMID:25202401
- MET (MET proto-oncogene, receptor tyrosine kinase): implicated, IDA PMID:11830493
- MIR155 (microRNA 155): marker, IEP PMID:25497370; IEP PMID:28446295
- MIR17 (microRNA 17): marker, IEP PMID:23718138
- MIR320A (microRNA 320a): implicated, IMP PMID:27086852
- MTHFR (methylenetetrahydrofolate reductase): implicated, IAGP PMID:24839819
- MTR (5-methyltetrahydrofolate-homocysteine methyltransferase): implicated, IAGP PMID:17655928
- MTRR (5-methyltetrahydrofolate-homocysteine methyltransferase reductase): implicated, IAGP PMID:17655928
- NFKBIA (NFKB inhibitor alpha): implicated, IAGP PMID:16540234; IAGP PMID:12377412
- NONO (non-POU domain containing octamer binding): marker, IEP PMID:32410217
- NOTCH2 (notch receptor 2): marker, IEP PMID:14726396
- NOX1 (NADPH oxidase 1): marker, IEP PMID:32856850
- NQO1 (NAD(P)H quinone dehydrogenase 1): implicated, IAGP PMID:18156703
- NRAS (NRAS proto-oncogene, GTPase): implicated, IAGP PMID:24335104
- PF4 (platelet factor 4): implicated, IDA PMID:21693026
- PML (PML nuclear body scaffold): marker, IEP PMID:22906876
- POLR1G (RNA polymerase I subunit G): implicated, IAGP PMID:17131345
- PON1 (paraoxonase 1): implicated, IDA PMID:22348216; IAGP PMID:15136237 | marker, IEP PMID:25520116
- PRAME (PRAME nuclear receptor transcriptional regulator): marker, IEP PMID:24791872
- RANBP2 (RAN binding protein 2): marker, IEP PMID:19171422
- RBP1 (retinol binding protein 1): implicated, IDA PMID:23699600
- ROBO1 (roundabout guidance receptor 1): implicated, IMP PMID:34268498
- SOD2 (superoxide dismutase 2): implicated, IDA PMID:15908783
- SPARC (secreted protein acidic and cysteine rich): implicated, IDA PMID:23699600
- SPP1 (secreted phosphoprotein 1): implicated, IDA PMID:16208410
- TERT (telomerase reverse transcriptase): marker, IEP PMID:11237381
- TFRC (transferrin receptor): implicated, IDA PMID:21654517
- TGFB1 (transforming growth factor beta 1): implicated, IDA PMID:23699600 | marker, IEP PMID:22560388
- TNF (tumor necrosis factor): implicated, IAGP PMID:12200397
- TNFRSF10A (TNF receptor superfamily member 10a): implicated, IDA PMID:16531263
- TNFRSF17 (TNF receptor superfamily member 17): implicated, IDA PMID:15692072
- TP53 (tumor protein p53): implicated, IAGP PMID:12745272; IAGP PMID:24611901 | marker, IEP PMID:22261445
- TYMS (thymidylate synthetase): implicated, IAGP PMID:17512053
- VEGFA (vascular endothelial growth factor A): implicated, IAGP PMID:24687381
- XDH (xanthine dehydrogenase): marker, IEP PMID:32856850
- XPO5 (exportin 5): implicated, IAGP PMID:22539802
- XRCC3 (X-ray repair cross complementing 3): implicated, IAGP PMID:17131345
- XRCC4 (X-ray repair cross complementing 4): implicated, IAGP PMID:17901044
- XRCC5 (X-ray repair cross complementing 5): implicated, IAGP PMID:17901044

Shown not to apply (9):
- CYP2C19 : not implicated, IAGP PMID:20684753
- CYP2D6 (cytochrome P450 family 2 subfamily D member 6 (gene/pseudogene)): not implicated, IAGP PMID:20684753
- EPHX1 : not implicated, IAGP PMID:19736056; IAGP PMID:24521996
- GSTP1 : not implicated, IAGP PMID:18061666
- GSTT1 : not implicated, IAGP PMID:12624497
- IL1RN : not implicated, IAGP PMID:10848780
- NQO1 : not implicated, IAGP PMID:18061666
- TNF : not implicated, IAGP PMID:12815949
- TYMS : not implicated, IAGP PMID:17655928
